GO term: response to phosphatidylethanolamine
Species: Mus musculus
Database: Gene Ontology annotations
Description: Any process that results in a change in state or activity of a cell or an organism (in terms of movement, secretion, enzyme production, gene expression, etc.) as a result of a phosphatidylethanolamine stimulus.
Identifier: GO:1905711
Synonyms: response to PE; response to phosphatidyl(amino)ethanols; response to phosphatidylethanolamines; response to PtdEtn
Parent terms: is a response to lipid; is a response to organophosphorus; is a response to oxygen-containing compound
Aspect: biological process
Evidence codes: ISO sequence orthology

Genes annotated directly (1):
- Crls1 (cardiolipin synthase 1): involved in, ISO
